Ubiquitin proteasome pathway
Homo sapiens, PANTHER Pathway, Enrichment Map gene sets

Identifier: P00060

Genes (27):
- UBA7 (ubiquitin like modifier activating enzyme 7)
- ATG7 (autophagy related 7)
- UBE2D2 (ubiquitin conjugating enzyme E2 D2)
- UBE2A (ubiquitin conjugating enzyme E2 A)
- UBE2N (ubiquitin conjugating enzyme E2 N)
- UBE2D4 (ubiquitin conjugating enzyme E2 D4)
- UBE2S (ubiquitin conjugating enzyme E2 S)
- UBE2L3 (ubiquitin conjugating enzyme E2 L3)
- UBE2G1 (ubiquitin conjugating enzyme E2 G1)
- UBE2T (ubiquitin conjugating enzyme E2 T)
- UBE2E1 (ubiquitin conjugating enzyme E2 E1)
- UBE2C (ubiquitin conjugating enzyme E2 C)
- SAE1 (SUMO1 activating enzyme subunit 1)
- UBE2NL (ubiquitin conjugating enzyme E2 N like (gene/pseudogene))
- UBE2G2 (ubiquitin conjugating enzyme E2 G2)
- UBE2V2 (ubiquitin conjugating enzyme E2 V2)
- UBE2E2 (ubiquitin conjugating enzyme E2 E2)
- UBA1 (ubiquitin like modifier activating enzyme 1)
- UBE2E3 (ubiquitin conjugating enzyme E2 E3)
- UBE2D3 (ubiquitin conjugating enzyme E2 D3)
- UBE2L6 (ubiquitin conjugating enzyme E2 L6)
- UBE2K (ubiquitin conjugating enzyme E2 K)
- UBE2D1 (ubiquitin conjugating enzyme E2 D1)
- UBA6 (ubiquitin like modifier activating enzyme 6)
- UBA3 (ubiquitin like modifier activating enzyme 3)
- UBA2 (ubiquitin like modifier activating enzyme 2)
- UBE2B (ubiquitin conjugating enzyme E2 B)
